mesodermal cell fate determination (GO:0007500)
Homo sapiens, miEAA, GO Annotations indirect mature

microRNAs (26):
hsa-miR-103a-3p, hsa-miR-107, hsa-miR-10b-5p, hsa-miR-124-3p, hsa-miR-128-3p, hsa-miR-130a-3p, hsa-miR-135a-5p, hsa-miR-135b-5p, hsa-miR-137-3p, hsa-miR-145-5p, hsa-miR-152-3p, hsa-miR-15a-5p, hsa-miR-206, hsa-miR-25-3p, hsa-miR-29a-3p, hsa-miR-29c-3p, hsa-miR-30b-5p, hsa-miR-32-5p, hsa-miR-335-5p, hsa-miR-34a-5p, hsa-miR-367-3p, hsa-miR-375-3p, hsa-miR-624-3p, hsa-miR-663a, hsa-miR-7-5p,
hsa-miR-92a-3p
